# N-terminal peptidyl-methionine acetylation (GO:0017196)

Organism: Drosophila melanogaster
Source: FlyEnrichr library GO Biological Process GeneRIF
Set type: genes linked to the term through PubMed papers that mention both

Genes (13):
192347, Ada2a, chm, cid, speck, Gcn5, hyx, Iswi, JIL-1, Jra, Pc, san, vtd
